Organism: Homo sapiens
Source: Harmonizome dataset GO Biological Process Annotations
Set type: biological process
Association: gene-biological process associations from curated gene annotations
Measurement: association by literature curation

Genes (30):
NPAS1, THRB, TH, OXT, UBE2Q1, PPP1R1B, NHLH2, MBD2, THRA, CYP11A1, GNAQ, AVP, NR3C1, DRD1, NCOA1, NPAS3, FUOM, GRIN1, DRD5, OXTR, AVPR1A, MAPK8IP2, DBH, CREBRF, APLP2,
PTEN, HEXB, DMRTA1, APP, MTNR1A

Set: multi-organism reproductive behavior
The specific behavior of an organism that is associated with reproduction involving another organism of the same or different species. (Gene Ontology, GO_0044705)
Link: http://amigo.geneontology.org/amigo/term/GO:0044705
